Gene list: cervical incompetence
Species: Homo sapiens
Database: Harmonizome dataset DISEASES Text-mining Gene-Disease Association Evidence Scores
Description: A cervix disease that is characterized by the beginning of dilation and effacement of a pregnant woman's cervix before her pregnancy has reached term. (Human Disease Ontology, DOID_9681)
Set type: disease
Association: gene-disease associations from automated text-mining of biomedical literature
Measurement: association by text-mining

Genes (36):
SERPINH1, COL5A2, CRTAP, P3H1, COL5A1, CAPNS1, TNXB, TNXA, FBN1, PLOD1, OXTR, APEH, ZMPSTE24, LMNB1, POU2F3, ADAMTS4, COL3A1, MYLK, DCT, CSH1, CSH2, DCN, WRN, COL1A1, ADAMTS2,
PRRC2A, COL1A2, TXN, PGF, LMNA, FN1, PRF1, CALM3, CALM2, CALM1, IL6
